# response to unfolded protein

Organism: Drosophila melanogaster
Source: Gene Ontology annotations
Aspect: biological process
Evidence codes: IEA electronic annotation; NAS non-traceable author statement

Any process that results in a change in state or activity of a cell or an organism (in terms of movement, secretion, enzyme production, gene expression, etc.) as a result of an unfolded protein stimulus.

Genes annotated directly (6):
- CG2126 (uncharacterized protein): involved in, IEA
- Hsp70Ab (Heat shock protein 70 Ab): involved in, NAS PMID:6804941
- Hsp70Ba (Heat shock protein 70 Ba): involved in, NAS PMID:6777045
- Hsp70Bb (Heat shock protein 70 Bb): involved in, NAS PMID:6777045
- Hsp70Bc (Heat shock protein 70 Bc): involved in, NAS PMID:6777045
- REPTOR (Repressed by TOR): involved in, IEA

Further genes annotated to more specific terms (31):
BI-1, crc, CG34430, Hsp60C, Hsp60D, CG32276, Parp16, Tmtc4, Ire1, Hsc70-3, CG11857, Edem2, Spp, Der-2, Atf6, Herp, Der-1, Hsp60A, Gba1a, Trap1, Edem1, Gba1b, sip3, Hsp60B, PEK,
Ero1L, Yod1, wfs1, Xbp1, CG6766, CG30291

Identifier: GO:0006986
Parent terms: is a response to topologically incorrect protein
Child terms with annotated genes: cellular response to unfolded protein (31)
